# Nr1i3 (nuclear receptor subfamily 1, group I, member 3)

Organism: Mus musculus
Source: RegNetwork

Targets (47):
- Abcb1b (ATP-binding cassette, sub-family B member 1B)
- Ahr (aryl-hydrocarbon receptor)
- Cyp1a1 (cytochrome P450, family 1, subfamily a, polypeptide 1)
- Cyp1a2 (cytochrome P450, family 1, subfamily a, polypeptide 2)
- Cyp2b9 (cytochrome P450, family 2, subfamily b, polypeptide 9)
- Cyp3a11 (cytochrome P450, family 3, subfamily a, polypeptide 11)
- Cyp7a1 (cytochrome P450, family 7, subfamily a, polypeptide 1)
- Esr2 (estrogen receptor 2 (beta))
- Esrrb (estrogen related receptor, beta)
- Esrrg (estrogen-related receptor gamma)
- Gadd45b (growth arrest and DNA-damage-inducible 45 beta)
- Hnf4a (hepatic nuclear factor 4, alpha)
- Hsp90ab1 (heat shock protein 90 alpha (cytosolic), class B member 1)
- Med1 (mediator complex subunit 1)
- Ncoa1 (nuclear receptor coactivator 1)
- Ncor1 (nuclear receptor co-repressor 1)
- Ncor2 (nuclear receptor co-repressor 2)
- Nr0b1 (nuclear receptor subfamily 0, group B, member 1)
- Nr0b2 (nuclear receptor subfamily 0, group B, member 2)
- Nr1d1 (nuclear receptor subfamily 1, group D, member 1)
- Nr1d2 (nuclear receptor subfamily 1, group D, member 2)
- Nr1h3 (nuclear receptor subfamily 1, group H, member 3)
- Nr1h4 (nuclear receptor subfamily 1, group H, member 4)
- Nr1i2 (nuclear receptor subfamily 1, group I, member 2)
- Nr2c2ap (nuclear receptor 2C2-associated protein)
- Nr2e1 (nuclear receptor subfamily 2, group E, member 1)
- Nr2f6 (nuclear receptor subfamily 2, group F, member 6)
- Nr4a1 (nuclear receptor subfamily 4, group A, member 1)
- Nr4a2 (nuclear receptor subfamily 4, group A, member 2)
- Nr5a1 (nuclear receptor subfamily 5, group A, member 1)
- Nr5a2 (nuclear receptor subfamily 5, group A, member 2)
- Nrbf2 (nuclear receptor binding factor 2)
- Ppard (peroxisome proliferator activator receptor delta)
- Pparg (peroxisome proliferator activated receptor gamma)
- Ppargc1a (peroxisome proliferative activated receptor, gamma, coactivator 1 alpha)
- Ppp2ca (protein phosphatase 2 (formerly 2A), catalytic subunit, alpha isoform)
- Ppp2r1a (protein phosphatase 2, regulatory subunit A, alpha)
- Psmc4 (proteasome (prosome, macropain) 26S subunit, ATPase, 4)
- Rarg (retinoic acid receptor, gamma)
- Rorc (RAR-related orphan receptor gamma)
- Rxra (retinoid X receptor alpha)
- Rxrb (retinoid X receptor beta)
- Rxrg (retinoid X receptor gamma)
- Slc10a1 (solute carrier family 10 (sodium/bile acid cotransporter family), member 1)
- Slco1b2 (solute carrier organic anion transporter family, member 1b2)
- Thrb (thyroid hormone receptor beta)
- Vdr (vitamin D (1,25-dihydroxyvitamin D3) receptor)
